TG(20:3n6/18:1(11Z)/22:6(4Z,7Z,10Z,13Z,16Z,19Z))
Homo sapiens, Harmonizome dataset HMDB Metabolites of Enzymes

Link: http://www.hmdb.ca/metabolites/HMDB53771
Set type: metabolite
Association: protein-metabolite associations by manual literature curation
Measurement: association by literature curation

Genes (34):
MGLL LIPE APOA1 DGAT1 PNLIP PNPLA4 DGAT2 CETP PLB1 MTTP APOA4 CES1 CPT1A CPT1B CD36 MOGAT1 SLC27A1 CPT2 LIPC PNLIPRP1 PNLIPRP2 APOB MOGAT3 LIPA APOE
APOC3 LPL PNPLA3 LIPF LIPG APOA5 MOGAT2 P4HB CEL
